peripheral olfactory organ
Danio rerio, ZFIN single-gene phenotypes, by affected structure or process

Organ that is the specialized structure of the face that contains olfactory neurons. The peripheral olfactory organ is paired.

Identifier: ZFA:0000047
Synonyms: nasal sac
Parent terms: is a anatomical entity; is a cavitated compound organ; part of olfactory system
Child terms with annotated genes: olfactory pit (30); naris (2); olfactory epithelium (29)
Aspect: zebrafish anatomy

Genes whose perturbation gives this phenotype (28):
- dnaaf4 (dynein axonemal assembly factor 4): (cilium decreased length) WT + MO1-dnaaf4 + MO2-dnaaf4 ZDB-PUB-130607-13
- ak5 (adenylate kinase 5): (cilium morphology) WT + MO1-ak5 ZDB-PUB-161203-11
- pax2a (paired box 2a): (cilium morphology) WT + MO1-pax2a ZDB-PUB-161203-11
- il1rapl1b (interleukin 1 receptor accessory protein like 1b): (morphology) AB + MO1-il1rapl1b ZDB-PUB-080801-5
- axin1 (axin 1): (absent) axin1<tm13/tm13> ZDB-PUB-970210-16
- neu1 (neuraminidase 1): (lysosome increased amount) neu1<zf3377/zf3377> (RW) ZDB-PUB-200721-3
- ift54 (intraflagellar transport 54): (cilium decreased length) WT + MO1-traf3ip1 ZDB-PUB-080331-1
- cetn4 (centrin 4): (motile cilium decreased length) WT + MO3-cetn4 ZDB-PUB-111207-3; (ciliary basal body physical object quality) WT + MO4-cetn4 ZDB-PUB-111207-3; (motile cilium decreased length) WT + MO4-cetn4 ZDB-PUB-111207-3; 5 more
- rabep1 (rabaptin, RAB GTPase binding effector protein 1): (cilium decreased length) WT + MO1-rabep1 ZDB-PUB-080331-1
- cep290 (centrosomal protein 290): (cilium absent) cep290<fb208/fb208> (AB/TU) ZDB-PUB-210623-4; (cilium absent) AB/TU + MO7-cep290 ZDB-PUB-210623-4
- ift70 (intraflagellar transport 70): (cilium absent) ift70<m477/m477> ZDB-PUB-120323-3
- ift74 (intraflagellar transport 74): (cilium decreased amount) TU + MO2-ift74 ZDB-PUB-210204-5; (cilium decreased distribution) TU + MO2-ift74 ZDB-PUB-210204-5
- dynlt5 (dynein light chain Tctex-type family member 5): (cilium morphology) WT + MO1-dynlt5 ZDB-PUB-161203-11
- ep300a (EP300 lysine acetyltransferase a): (absent) TU + MO4-ep300a ZDB-PUB-180208-2
- npc1 (Niemann-Pick disease, type C1): (lysosome increased amount) npc1<hg37/hg37> ZDB-PUB-180824-1
- rpe (ribulose-5-phosphate-3-epimerase): (cilium morphology) WT + MO1-rpe ZDB-PUB-161203-11
- npc2.1 (NPC intracellular cholesterol transporter 2, tandem duplicate 1): (increased accumulation peripheral olfactory organ nile blue A) npc2.1<waw302/waw302> (TL) ZDB-PUB-210515-9; (lysosome increased amount) npc2.1<y536/y536> (EKW) ZDB-PUB-210317-6
- ruvbl1 (RuvB-like AAA ATPase 1): (motile cilium immobile) ruvbl1<hi1055bTg/hi1055bTg> (AB/TU) ZDB-PUB-171109-10
- tubb4bb (tubulin, beta 4B class IVbb): (cilium morphology) WT + MO1-tubb4b ZDB-PUB-161203-11
- cnga2a (cyclic nucleotide gated channel subunit alpha 2a): (cilium morphology) WT + MO1-cnga2a ZDB-PUB-161203-11
- oip5-as1 (oip5 antisense RNA 1): (increased size) nl1Tg + MO1-oip5-as1 ZDB-PUB-120109-1; (increased size) nl1Tg + MO4-oip5-as1 ZDB-PUB-120109-1; (increased distribution) nl1Tg + MO1-oip5-as1 ZDB-PUB-120109-1; 1 more
- rab8a (RAB8A, member RAS oncogene family): (cilium decreased length) WT + MO1-rab8a ZDB-PUB-080331-1; (cilium decreased length) WT + MO2-rab8a ZDB-PUB-080331-1
- msi2b (musashi RNA-binding protein 2b): (disorganized) rw035Tg; rw037Tg + MO1-msi2b + MO4-tp53 ZDB-PUB-140318-2; (disorganized) rw035Tg; rw037Tg + MO2-msi2b + MO4-tp53 ZDB-PUB-140318-2
- catip (ciliogenesis associated TTC17 interacting protein): (has fewer parts of type ciliated olfactory receptor neuron) WT + MO1-catip ZDB-PUB-140402-20
- tekt3 (tektin 3): (cilium morphology) WT + MO1-tekt3 ZDB-PUB-161203-11
- gmnc (geminin coiled-coil domain containing): (lateral side absent) gmnc<sq34/sq34> ZDB-PUB-180916-6
- foxg1a (forkhead box G1a): (morphology) TL + MO1-foxg1a ZDB-PUB-080519-6
- slc12a8 (solute carrier family 12 member 8): (cilium morphology) WT + MO1-slc12a8 ZDB-PUB-161203-11

Further genes annotated to more specific terms (57):
- anos1a (anosmin 1a)
- armc9 (armadillo repeat containing 9)
- atf5a (activating transcription factor 5a)
- bbs1 (Bardet-Biedl syndrome 1)
- ccdc28b (coiled-coil domain containing 28B)
- cdc16 (cell division cycle 16 homolog (S. cerevisiae))
- cep83 (centrosomal protein 83)
- crb2a (crumbs cell polarity complex component 2a)
- crb2b (crumbs cell polarity complex component 2b)
- cyb5d1 (cytochrome b5 domain containing 1)
- dlx5a (distal-less homeobox 5a)
- dnaaf11 (dynein axonemal assembly factor 11)
- dnaaf19 (dynein axonemal assembly factor 19)
- dync2h1 (dynein cytoplasmic 2 heavy chain 1)
- dync2i2 (dynein 2 intermediate chain 2)
- dync2li1 (dynein, cytoplasmic 2, light intermediate chain 1)
- e2f5 (E2F transcription factor 5)
- fbl (fibrillarin rRNA 2'-O-methyltransferase)
- fgfr1a (fibroblast growth factor receptor 1a)
- fosab (Fos proto-oncogene, AP-1 transcription factor subunit b)
- foxi1 (forkhead box i1)
- foxj1b (forkhead box J1b)
- foxp3a (forkhead box P3a)
- fto (FTO alpha-ketoglutarate dependent dioxygenase)
- gata3 (GATA binding protein 3)
- glis2b (GLIS family zinc finger 2b)
- golgb1 (golgin B1)
- homer2 (homer scaffold protein 2)
- ift122 (intraflagellar transport 122 homolog (Chlamydomonas))
- ift172 (intraflagellar transport 172)
- ift20 (intraflagellar transport 20 homolog (Chlamydomonas))
- ift38 (intraflagellar transport 38)
- ift46 (intraflagellar transport 46 homolog (Chlamydomonas))
- jazf1b (JAZF zinc finger 1b)
- kif17 (kinesin family member 17)
- kif3a (kinesin family member 3A)
- kif3b (kinesin family member 3B)
- lrrn1 (leucine rich repeat neuronal 1)
- mir34b (microRNA 34b)
- mur
- nkx3-2 (NK3 homeobox 2)
- olfm2a (olfactomedin 2a)
- rer1 (retention in endoplasmic reticulum sorting receptor 1)
- rsph9 (radial spoke head component 9)
- si:ch211-170a17.1 (si:ch211-170a17.1)
- smarca4a (SWI/SNF related BAF chromatin remodeling complex subunit ATPase 4a)
- sox10 (SRY-box transcription factor 10)
- spint1a (serine peptidase inhibitor, Kunitz type 1 a)
- tfap2a (transcription factor AP-2 alpha)
- togaram1 (TOG array regulator of axonemal microtubules 1)
- unm_tc233b
- unm_tc234e
- unm_tl43f
- unm_tm79c
- unm_tq253g
- unm_tw17a
- wdr11 (WD repeat domain 11)
